Galanthus nivalis: curated Gene Ontology annotations
Source: UniProt-GOA
Evidence codes: IDA direct assay

D-mannose binding (molecular function, GO:0005537)
- P30617 (Mannose-specific lectin): enables, IDA PMID:1645507

response to virus (biological process, GO:0009615)
- P30617: involved in, IDA PMID:1645507
